Organism: Homo sapiens
Source: Harmonizome
Gene-disease associations curated from genetic association studies

## reward dependence temperament
disease cluster belonging to disease group psych (Genetic Association Database)
Genes: ADRB1, COMT, PNMT, SLC18A1, SLC6A2

## dysthymia
A mood disorder that involves the presence of a low mood almost daily over a span of at least two years. (Human Disease Ontology, DOID_12139)
Genes: IL1A, IL1B, IL1RN

## postoperative endophthalmitis
disease cluster belonging to disease group vision (Genetic Association Database)
Genes: DEFB1

## orolaryngeal carcinoma
disease cluster belonging to disease group cancer (Genetic Association Database)
Genes: UGT1A10

## hyperlipidaemia
Genes: APOA1, APOA4, APOA5, APOC3

## charge syndrome
A syndrome that is acterized by a pattern of congenital anomalies including choanal atresia and malformations of the heart, inner ear, and retina. (Human Disease Ontology, DOID_0050834)
Genes: CHD7

## impulsive behavior
disease cluster belonging to disease group psych (Genetic Association Database)
Genes: HTR2A, MAOA, TPH1

## latex-fruit syndrome
disease cluster belonging to disease group immune (Genetic Association Database)
Genes: HLA-DQB1, HLA-DRA

## monoamine metabolites
disease cluster belonging to disease group metabolic (Genetic Association Database)
Genes: COMT, MAOA

## memory performance
Is a quantification of a subject's activities involved in the mental information processing system that receives (registers), modifies, stores, and retrieves informational stimuli. Memory performance is typically assessed by some clinical memory test and is used in the diagnosis of diseases such as Alzheimer's disease. (Experimental Factor Ontology, EFO_0004874)
Genes: AR, DTNBP1

## rieger syndrome
disease cluster belonging to disease group other (Genetic Association Database)
Genes: PITX2

## sarcoidosis.
A hypersensitivity reaction type IV disease characterized by the growth of collections of inflammatory cells (granulomas) in multiple organs. (Human Disease Ontology, DOID_11335)
Genes: ACE, PSMB8

## cocaine abuse
A substance abuse that involves the recurring use of cocaine despite negative consequences. (Human Disease Ontology, DOID_809)
Genes: DRD2, DRD3, SLC6A4

## height in children
disease cluster belonging to disease group cancer (Genetic Association Database)
Genes: ESR1, VDR

## acute myeloid leukemia
Clonal expansion of myeloid blasts in bone marrow, blood, and other tissue. Myeloid leukemias develop from changes in cells that normally produce NEUTROPHILS; BASOPHILS; EOSINOPHILS; and MONOCYTES. (Experimental Factor Ontology, EFO_0000222)
Genes: CEBPA, FAS, FLT3, KMT2A, MLH1

## pah metabolites, urinary
disease cluster belonging to disease group metabolic (Genetic Association Database)
Genes: APOB, GSTM1, GSTT1, GYPA, HLA-DQA1, LDLR

## canavan disease
OMIM mapping confirmed by DO. [SN]. (Human Disease Ontology, DOID_3613)
Genes: ASPA

## altered cell-cycle
disease cluster belonging to disease group other (Genetic Association Database)
Genes: CDC25A

## pathological gambling
An impulse control disorder that involves the uncontrollable impulse to gamble, irrespective of the interference the behaviour has on the individual's life. (Human Disease Ontology, DOID_12399)
Genes: DRD4, SLC6A4

## intracranial arteriovenous malformations
Genes: IL6

## peak oxygen consumption
disease cluster belonging to disease group other (Genetic Association Database)
Genes: GNB3

## anodontia; uniparental disomy
disease cluster belonging to disease group unknown (Genetic Association Database)
Genes: TGFA

## neuropathy, diabetic
disease cluster belonging to disease group neurological (Genetic Association Database)
Genes: AKR1B1, SOD2, SOD3, UCP1, UCP2, UCP3

## orthostatic intolerance
Genes: SLC6A2

## drug dependence
Disorders related to substance abuse, the side effects of a medication, or toxin exposure. (Experimental Factor Ontology, EFO_0003890)
Genes: CNR1

## epilepsy; malnutrition
disease cluster belonging to disease group neurological (Genetic Association Database)
Genes: CYP2C9

## echinococcosis, hepatic
Genes: HLA-DRB1

## pravastatin kinetics; hyperbilirubinemia
disease cluster belonging to disease group pharmacogenomic (Genetic Association Database)
Genes: SLCO1B1, SLCO2B1

## choesterol absorption
disease cluster belonging to disease group metabolic (Genetic Association Database)
Genes: APOA4

## salt sensitivity
disease cluster belonging to disease group unknown (Genetic Association Database)
Genes: CYP3A4


Collection: GAD Gene-Disease Associations
